# normal phosphatase activity

Organism: Schizosaccharomyces pombe
Source: PomBase single-locus phenotype annotations

A molecular function phenotype in which the observed rate of a phosphatase activity is normal (i.e. indistinguishable from wild type).

Genes whose perturbation gives this phenotype (2):
- clp1 (Cdc14 family protein phosphatase Clp1): clp1-6A-b (amino_acid_mutation, Not assayed or wild type, Enzyme assay data) PMID:18951025
- siw14 (inositol pyrophosphatase Siw14): siw14-(79-287) (partial_amino_acid_deletion, Overexpression, Enzyme assay data) PMID:37772819

Identifier: FYPO:0004469
Parent terms: is a normal catalytic activity
